Organism: Mus musculus
Source: Rat Genome Database disease ontology annotations
Evidence codes: IAGP association of genotype and phenotype; ISO sequence orthology

Genes annotated directly (2):
- Abcg5 (ATP binding cassette subfamily G member 5): ISO from CTD PMID:11099417; ISO from ClinVar PMID:11138003; ISO PMID:11452359 | susceptibility, ISO PMID:16026620
- Abcg8 (ATP binding cassette subfamily G member 8): IAGP from MouseDO; ISO from CTD PMID:11099417; ISO from ClinVar PMID:11099417; 2 more

Disease: sitosterolemia
An intestinal disease with autosomal recessive inheritance characterized by unrestricted intestinal absorption of both cholesterol and plant-derived cholesterol-like molecules resulting in xanthomas, arthralgia, premature atherosclerosis, and hemolytic anemia with stomatocytosis and macrothrombocytopenia.
Identifier: DOID:0090019
Synonyms: phytosterolemia; plant sterol storage disease; pseudohomozygous familial hypercholesterolemia; STSL
Parent terms: is a autosomal recessive disease; is a intestinal disease; is a Hypercholesterolemia
Child terms with annotated genes: sitosterolemia 2 (1); sitosterolemia 1 (2)
